PMC4930192-pone.0158369.s011.xlsx-Blad1-Conserved Up
Homo sapiens, Enrichr library Rummagene signatures

Study: PMC4930192
Set type: gene sets mined from supplementary tables of open-access papers
Resource: https://rummagene.com/

Labelled up (25):
ABI3BP, CD9, CLU, CPEB2, DSC2, GIPC2, HOXB3, HOXB6, ID2, ITGB3, KRT8, MT1X, MT2A, MYO1E, MYOF, PDZK1IP1, PIM2, PLEK, RAB34, RND3, S100A6, SLC35F2, SPINT1, VWF, ZFAND5
